Organism: Homo sapiens
Source: ChEA3 tissue library, innate immunity
Content: genes co-expressed with the factor in samples of this tissue

Co-expressed genes (300):
ZFP14, TMEM106B, SANBR, SCAI, CLCC1, KLHL7, XKR4, FER, ZC3H6, DOCK7, IFT38, CNTNAP3B, SCRN3, HACE1, ATRX, CEP97, ZNF292, PCNX4, LRRC49, GABRB3, IFT81, MACROD2, ARHGEF9, ZNF606, RFTN2,
CLCN3, PSIP1, CECR2, PYGO1, ZNF470, TLCD5, TTLL7, CLASP2, AS3MT, ZNF385D, AP3B2, C3orf70, CDH8, ARL10, FRRS1L, GPRASP3, ZNF770, CLASP1, HLTF, ZFHX4, KIF3A, ZNF558, RP11-382A20.3, SPAST, TTC3,
ZNF677, ST8SIA1, DDX6, WDR17, TSPAN6, SLC30A9, NCBP2, SEPTIN7, RCN2, DDHD2, MAGI2, CFAP263, SLC7A14, DNAJC18, KIAA1549, MTX3, OGA, KATNAL1, ABI2, DZIP3, AKAP9, KCTD1, ZNF354C, GPC2, WNK3,
KLF12, RALGPS1, SULT1C4, ST6GAL2, SCN3A, FAT3, SCRN1, PCYT1B, NFIB, NEGR1, ABCA8, MYT1L, SYT16, NOVA1, ZNF532, SOX4, ARK2C, ABAT, MAP3K9, FZD3, ZKSCAN1, PLEKHG1, MORN4, CACNG8, SRGAP3,
ADD2, KLHDC2, NUDCD2, RNF157, CEP290, SNAPC3, USP47, SCN3B, PNMA2, SCUBE2, SCD5, FNBP1L, USP22, TP53BP1, MAGI1, SRCIN1, SCAMP1, CASD1, SLC4A8, SAMD5, SMARCC2, DYNC2LI1, ATCAY, SUN1, BMPR1A,
DENND5B, TBC1D24, ZNF74, IFT172, TCAF1, ZNF605, NFIA, SOX11, CHGB, SPIN1, ROBO2, B3GALNT1, MCF2L, RFX3, MATR3, MBOAT2, PREX2, CXADR, CCDC191, NBEA, NCKAP1, RUFY3, ARMCX4, MYEF2, GJC1,
GRIA3, GPR173, DZIP1, ELAVL2, TNKS, PNMA8A, NSD3, MAST1, NTRK3, CNTN4, EGLN1, SCN2A, PPIL6, LNPK, SLC12A2, DACH1, SCHIP1, RSBN1, KALRN, ADGRB3, ADGRL3, DCX, ASXL3, PPP2R2B, MAP2,
ANKRD26, TMEM178B, FSD1, PPP1R9A, GPM6B, ALDH7A1, BICD1, UBE3A, LMX1B, GRIA4, DYNC1LI2, ZNF260, BCL11B, ANK2, GNAL, LRRC4C, PAK3, KLHL23, GAB1, RIMS1, CAMK2D, CHL1, KAT6B, NMNAT2, AKAP6,
KIF5C, MYH10, CADPS, NUDT3, MAP6, RP3-403A15.5, TRIM37, SETBP1, PEG3, NOVA2, HACD3, CCDC102B, SGCB, CRB1, STOX2, CSRNP3, CASC3, MPDZ, SKIDA1, ZNF181, ATAD1, HMGN1, POU3F2, NEO1, SPTBN1,
TMOD2, RUNX1T1, GRIN2B, MAPK10, DISP2, RAB3C, CTNND2, ADCY1, POU3F4, PCDHA4, CACNA2D1, PFN2, PCDHB2, DIP2C, AMER2, ZIC1, GPM6A, ZNF334, SYT1, CLVS2, FAM171B, GABRA2, DOK6, SOX9, DAAM1,
CDH2, PARD3B, PCDH15, AFDN, QKI, DPYSL2, KIAA1549L, MPPED2, ZNF711, KIF21A, NAPB, CD24, MAP1B, MAGI3, TMEFF1, UNC5D, BBS2, PIP4K2B, KIAA0408, ANKRD50, SERTAD4, PIK3R3, ZC3H13, PGAP1, GSK3B,
TRIM2, PJA2, SEMA6A, TSPAN5, TMEM47, LGR4, DBN1, PCDH10, LSM14A, LSAMP, KIF1B, DLG2, LRRC7, PPFIA2, AUTS2, FAM117B, DCLK1, SENP2, MINDY2, DENND2A, RFX4, CXXC4, PDS5B, GREB1L, NOL4

Transcription factor: ZFP30 (ZFP30 zinc finger protein)
